Organism: Homo sapiens
Source: Rat Genome Database disease ontology annotations
Evidence codes: EXP inferred from experiment; IAGP association of genotype and phenotype; ISO sequence orthology

Genes annotated directly (18):
- ULK1 (unc-51 like autophagy activating kinase 1): treatment, ISO PMID:25732242
- IL10 (interleukin 10): EXP from CTD PMID:20881642
- IL1B (interleukin 1 beta): EXP from CTD PMID:20844880; ISO PMID:22984629 | treatment, ISO PMID:30987265
- CSF2 (colony stimulating factor 2): EXP from CTD PMID:8120554
- MUC2 (mucin 2, oligomeric mucus/gel-forming): ISO PMID:18998135
- TFF3 (trefoil factor 3): EXP from CTD PMID:19636011
- NOS2 (nitric oxide synthase 2): ISO PMID:21846355
- GSTT1 (glutathione S-transferase theta 1): treatment, IAGP PMID:20303013
- MTHFR (methylenetetrahydrofolate reductase): EXP from CTD PMID:17488658
- TGFA (transforming growth factor alpha): EXP from CTD PMID:18803016
- MKI67 (marker of proliferation Ki-67): ISO PMID:21846355
- DPYD (dihydropyrimidine dehydrogenase): IAGP from ClinVar PMID:18600544
- CSF3 (colony stimulating factor 3): EXP from CTD PMID:17047649
- PCNA (proliferating cell nuclear antigen): ISO PMID:21080177
- IL1RN (interleukin 1 receptor antagonist): EXP from CTD PMID:20844880
- ELANE (elastase, neutrophil expressed): ISO PMID:9823937
- NAXD (NAD(P)HX dehydratase): IAGP from ClinVar PMID:25741868
- MUC4 (mucin 4, cell surface associated): ISO PMID:18998135

Disease: mucositis
A gastrointestinal system disease that is characterized by painful inflammation and ulceration of the mucous membranes lining the digestive tract.
Identifier: DOID:0080178
Synonyms: mucositides
Parent terms: is a gastroenteritis; is a mouth disease
